# positive regulation of blood pressure

Organism: Gallus gallus
Source: Gene Ontology annotations
Aspect: biological process
Evidence codes: IBA biological aspect of ancestor; IEA electronic annotation

Any process in which the force of blood traveling through the circulatory system is increased.

Genes annotated directly (4):
- TBXA2R (thromboxane A2 receptor): involved in, IBA
- ID2 (inhibitor of DNA binding 2, HLH protein): involved in, IEA
- CARTPT (CART prepropeptide): involved in, IEA
- LOC121111891 (orexigenic neuropeptide QRFP-like): involved in, IEA

Further genes annotated to more specific terms (2):
- ADRB1 (adrenoceptor beta 1)
- ACE (angiotensin I converting enzyme)

Identifier: GO:0045777
Synonyms: up regulation of blood pressure; up-regulation of blood pressure; upregulation of blood pressure
Parent terms: is a regulation of blood pressure
Child terms with annotated genes: positive regulation of systemic arterial blood pressure (1); positive regulation of blood pressure by epinephrine-norepinephrine (1)
